Set: protein acetylation
Species: Homo sapiens
Database: Harmonizome dataset GO Biological Process Annotations 2015
Description: The addition of an acetyl group to a protein amino acid. An acetyl group is CH3CO-, derived from acetic [ethanoic] acid. (Gene Ontology, GO_0006473)
Link: http://amigo.geneontology.org/amigo/term/GO:0006473
Set type: biological process

Genes (120):
- KANSL2 (KAT8 regulatory NSL complex subunit 2)
- BRPF1 (bromodomain and PHD finger containing 1)
- NAA60 (N-alpha-acetyltransferase 60, NatF catalytic subunit)
- ELP3 (elongator acetyltransferase complex subunit 3)
- TAF1 (TATA-box binding protein associated factor 1)
- LDB1 (LIM domain binding 1)
- BRD4 (bromodomain containing 4)
- KAT14 (lysine acetyltransferase 14)
- JADE1 (jade family PHD finger 1)
- KANSL1 (KAT8 regulatory NSL complex subunit 1)
- SAP130 (Sin3A associated protein 130)
- RUVBL1 (RuvB like AAA ATPase 1)
- TAF5 (TATA-box binding protein associated factor 5)
- RUVBL2 (RuvB like AAA ATPase 2)
- ING3 (inhibitor of growth family member 3)
- BAG6 (BAG cochaperone 6)
- KAT8 (lysine acetyltransferase 8)
- MCRS1 (microspherule protein 1)
- KAT6B (lysine acetyltransferase 6B)
- NAA50 (N-alpha-acetyltransferase 50, NatE catalytic subunit)
- MECP2 (methyl-CpG binding protein 2)
- BRCA2 (BRCA2 DNA repair associated)
- SRCAP (Snf2 related CREBBP activator protein)
- NCOA3 (nuclear receptor coactivator 3)
- KAT6A (lysine acetyltransferase 6A)
- ELP4 (elongator acetyltransferase complex subunit 4)
- MYOD1 (myogenic differentiation 1)
- OGT (O-linked N-acetylglucosamine (GlcNAc) transferase)
- BRD8 (bromodomain containing 8)
- LEF1 (lymphoid enhancer binding factor 1)
- SMARCA4 (SWI/SNF related BAF chromatin remodeling complex subunit ATPase 4)
- ESCO1 (establishment of sister chromatid cohesion N-acetyltransferase 1)
- BLOC1S1 (biogenesis of lysosomal organelles complex 1 subunit 1)
- MED24 (mediator complex subunit 24)
- NAA15 (N-alpha-acetyltransferase 15, NatA auxiliary subunit)
- MDH2 (malate dehydrogenase 2)
- NAT8 (N-acetyltransferase 8 (putative))
- NAA16 (N-alpha-acetyltransferase 16, NatA auxiliary subunit)
- BRPF3 (bromodomain and PHD finger containing 3)
- USP22 (ubiquitin specific peptidase 22)
- KAT5 (lysine acetyltransferase 5)
- MEAF6 (MYST/Esa1 associated factor 6)
- NAA30 (N-alpha-acetyltransferase 30, NatC catalytic subunit)
- MSL3 (MSL complex subunit 3)
- KAT2B (lysine acetyltransferase 2B)
- SPI1 (Spi-1 proto-oncogene)
- PCGF2 (polycomb group ring finger 2)
- DR1 (down-regulator of transcription 1)
- DMAP1 (DNA methyltransferase 1 associated protein 1)
- SUPT7L (SPT7 like, STAGA complex subunit gamma)
- CDYL (chromodomain Y like)
- OGA (O-GlcNAcase)
- YEATS2 (YEATS domain containing 2)
- TRRAP (transformation/transcription domain associated protein)
- CRTC2 (CREB regulated transcription coactivator 2)
- SIRT1 (sirtuin 1)
- CHD5 (chromodomain helicase DNA binding protein 5)
- TAF10 (TATA-box binding protein associated factor 10)
- WDR5 (WD repeat domain 5)
- BRD1 (bromodomain containing 1)
- NUPR1 (nuclear protein 1, transcriptional regulator)
- NAA11 (N-alpha-acetyltransferase 11, NatA catalytic subunit)
- NCOA2 (nuclear receptor coactivator 2)
- EPC1 (enhancer of polycomb 1)
- ACTL6A (actin like 6A)
- FOXO1 (forkhead box O1)
- TAF6L (TATA-box binding protein associated factor 6 like)
- AANAT (aralkylamine N-acetyltransferase)
- POLE3 (DNA polymerase epsilon 3, accessory subunit)
- APBB1 (amyloid beta precursor protein binding family B member 1)
- NAA20 (N-alpha-acetyltransferase 20, NatB catalytic subunit)
- MSL1 (MSL complex subunit 1)
- ATAT1 (alpha tubulin acetyltransferase 1)
- ESCO2 (establishment of sister chromatid cohesion N-acetyltransferase 2)
- JADE2 (jade family PHD finger 2)
- TRIM16 (tripartite motif containing 16)
- ATF2 (activating transcription factor 2)
- TADA2A (transcriptional adaptor 2A)
- NAA10 (N-alpha-acetyltransferase 10, NatA catalytic subunit)
- MBD3 (methyl-CpG binding domain protein 3)
- CLOCK (clock circadian regulator)
- YEATS4 (YEATS domain containing 4)
- CREBBP (CREB binding lysine acetyltransferase)
- EP300 (EP300 lysine acetyltransferase)
- TCF3 (transcription factor 3)
- DSCC1 (DNA replication and sister chromatid cohesion 1)
- SGF29 (SAGA complex associated factor 29)
- ING5 (inhibitor of growth family member 5)
- ASL (argininosuccinate lyase)
- TAF1L (TATA-box binding protein associated factor 1 like)
- POR (cytochrome p450 oxidoreductase)
- TADA3 (transcriptional adaptor 3)
- IRF4 (interferon regulatory factor 4)
- TADA1 (transcriptional adaptor 1)
- JADE3 (jade family PHD finger 3)
- EP400 (E1A binding protein p400)
- PHF20 (PHD finger protein 20)
- EHHADH (enoyl-CoA hydratase and 3-hydroxyacyl CoA dehydrogenase)
- KMT2A (lysine methyltransferase 2A)
- NCOA1 (nuclear receptor coactivator 1)
- NAT16 (N-acetyltransferase 16 (putative))
- HAT1 (histone acetyltransferase 1)
- POLE4 (DNA polymerase epsilon 4, accessory subunit)
- PER1 (period circadian regulator 1)
- ING4 (inhibitor of growth family member 4)
- MAP3K7 (mitogen-activated protein kinase kinase kinase 7)
- KAT2A (lysine acetyltransferase 2A)
- TAF9 (TATA-box binding protein associated factor 9)
- NAT8B (N-acetyltransferase 8B (putative, gene/pseudogene))
- GTF3C4 (general transcription factor IIIC subunit 4)
- MORF4L1 (mortality factor 4 like 1)
- PCK1 (phosphoenolpyruvate carboxykinase 1)
- KAT7 (lysine acetyltransferase 7)
- MBIP (MAP3K12 binding inhibitory protein 1)
- MSL2 (MSL complex subunit 2)
- HCFC1 (host cell factor C1)
- KANSL3 (KAT8 regulatory NSL complex subunit 3)
- SUPT3H (SPT3 homolog, SAGA and STAGA complex component)
- CPA4 (carboxypeptidase A4)
- TAF5L (TATA-box binding protein associated factor 5 like)
